# disulfide oxidoreductase activity

Organism: Xenopus laevis
Source: Gene Ontology annotations
Aspect: molecular function
Evidence codes: IEA electronic annotation; ISS sequence or structural similarity

Catalysis of the reaction: substrate with reduced sulfide groups = substrate with oxidized disulfide bonds.

Genes annotated directly (3):
- dnajc10.L (DnaJ heat shock protein family (Hsp40) member C10 L homeolog): enables, IEA
- dnajc10.S (DnaJ heat shock protein family (Hsp40) member C10 S homeolog): enables, IEA
- tmx2.S (thioredoxin related transmembrane protein 2 S homeolog): enables, ISS

Further genes annotated to more specific terms (22):
selenot.S, txnrd3.L, qsox1.L, txndc12.S, qsox2.S, nxn.S, chchd4.L, txndc17.S, clic1.L, nxnl2.L, selenot.L, ero1a.L, gfer.L, txn2.S, txn2.L, txndc12.L, gsto2.L, nxn.L, chchd4.S, gsto1.S, gsr.L, clic1.S

Identifier: GO:0015036
Synonyms: disulphide oxidoreductase activity
Parent terms: is a oxidoreductase activity, acting on a sulfur group of donors
Child terms with annotated genes: protein-disulfide reductase activity (19); glutathione disulfide oxidoreductase activity (5); thiol oxidase activity (4)
